microRNA set: TFAP4
Species: Homo sapiens
Database: miEAA, NPInter precursor

microRNAs (2):
- hsa-mir-107
- hsa-mir-6838
